CNP (Homo sapiens): relations recorded in curated interaction databases

CNP interacts with AARS2 (BioGRID) [PMID 34079125]; AATK (IntAct/BioGRID) [PMID 35384245]; ACE2 (BioGRID) [PMID 34709727]; ACOT1 (BioGRID) [PMID 33961781]; ACOT2 (BioGRID) [PMID 33961781]; AHCY (IntAct) [PMID 28877994]; AKAP1 (BioGRID) [PMID 34079125]; AMBRA1 (BioGRID) [PMID 30166453]; ANTXR1 (BioGRID) [PMID 34285210]; ARF6 (BioGRID) [PMID 34079125]; ASXL1 (BioGRID) [PMID 36180891]; ASXL2 (BioGRID) [PMID 36180891]; AURKB (IntAct/BioGRID) [PMID 32707033]; AXL (IntAct/BioGRID) [PMID 35384245]; BCAR1 (IntAct) [PMID 28007913]; BET1 (IntAct/BioGRID) [PMID 29568061]; BRD7 (BioGRID) [PMID 30940648]; BSG (BioGRID) [PMID 34709727]; C11orf52 (BioGRID) [PMID 34079125]; CAV1 (BioGRID) [PMID 34079125]; CCDC8 (BioGRID) [PMID 24711643]; CCNF (BioGRID) [PMID 36114006]; CDC42 (BioGRID) [PMID 31871319]; CDK13 (IntAct/BioGRID) [PMID 32707033]; CFTR (IntAct) [PMID 36012204].
CNP interacts with CGAS (BioGRID) [PMID 30471916]; CHMP4B (BioGRID) [PMID 31586073]; CIAO1 (BioGRID) [PMID 23891004]; CIAO2A (BioGRID) [PMID 33961781]; CIAO2B (BioGRID) [PMID 23891004]; CIC (BioGRID) [PMID 29844126]; CLEC16A (BioGRID) [PMID 36538041]; CLEC4D (BioGRID) [PMID 34709727]; CLUAP1 (BioGRID) [PMID 29615496]; CRY2 (BioGRID) [PMID 25756610]; CTTN (IntAct) [PMID 28877994]; CUL3 (BioGRID) [PMID 35563538]; CXADR (BioGRID) [PMID 34079125]; DBNL (BioGRID) [PMID 33961781]; DDRGK1 (BioGRID) [PMID 32807901]; DEPTOR (BioGRID) [PMID 35216969]; DIRAS3 (BioGRID) [PMID 34079125]; DPP4 (BioGRID) [PMID 34709727]; DUSP7 (BioGRID) [PMID 28675297]; DVL2 (BioGRID) [PMID 36398662]; DYRK4 (IntAct/BioGRID) [PMID 32707033]; EFTUD2 (BioGRID) [PMID 28515276]; EGFR (BioGRID) [PMID 24797263]; EGLN3 (BioGRID) [PMID 26972000]; ERBB2 (IntAct/BioGRID) [PMID 35384245].
CNP interacts with ERN2 (IntAct/BioGRID) [PMID 32707033]; ESR1 (IntAct/BioGRID) [PMID 31527615]; ESR2 (IntAct/BioGRID) [PMID 25604459, 29509190]; FAM174A (BioGRID) [PMID 33961781]; FBXW7 (BioGRID) [PMID 33658012]; FBXW8 (BioGRID) [PMID 31343991]; FGFR1 (IntAct/BioGRID) [PMID 35384245]; FGFR3 (IntAct/BioGRID) [PMID 35384245]; FLT1 (IntAct/BioGRID) [PMID 35384245]; FLT3 (IntAct/BioGRID) [PMID 35384245]; FLT4 (IntAct/BioGRID) [PMID 35384245]; FOXA1 (BioGRID) [PMID 30572598]; GJD3 (BioGRID) [PMID 34079125]; GPR45 (BioGRID) [PMID 33961781]; GRK6 (IntAct/BioGRID) [PMID 32707033]; HINT2 (BioGRID) [PMID 32877691]; HPS6 (BioGRID) [PMID 33961781]; HRAS (IntAct/BioGRID) [PMID 30194290]; HSPA8 (BioGRID) [PMID 32687490]; HTT (IntAct) [PMID 17500595, 32814053]; IFITM1 (BioGRID) [PMID 34709727]; IFITM3 (BioGRID) [PMID 34709727]; IGF1R (IntAct/BioGRID) [PMID 35384245]; IL25 (BioGRID) [PMID 33961781]; ILK (IntAct/BioGRID) [PMID 32707033].
CNP interacts with INS (BioGRID) [PMID 32457219]; INTU (IntAct/BioGRID) [PMID 27173435]; IRAK1 (IntAct/BioGRID) [PMID 32707033]; KAT6A (BioGRID) [PMID 36180891]; KCNJ2 (IntAct) [PMID 32541000]; KDR (IntAct/BioGRID) [PMID 35384245]; KIF14 (BioGRID) [PMID 31586073]; KRAS (IntAct/BioGRID) [PMID 30194290, 34079125]; LAMP1 (IntAct/BioGRID) [PMID 29568061, 34079125]; LAMP2 (BioGRID) [PMID 34079125]; LAMP3 (BioGRID) [PMID 34079125]; LAMTOR1 (BioGRID) [PMID 34079125]; LATS2 (IntAct/BioGRID) [PMID 32707033]; LCK (BioGRID) [PMID 34079125]; LIMK2 (IntAct/BioGRID) [PMID 32707033]; LIN28A (IntAct) [PMID 34816099]; LMNA (BioGRID) [PMID 32344865]; LRRK2 (IntAct) [PMID 24725412, 31046837]; LTK (IntAct/BioGRID) [PMID 35384245]; LYN (BioGRID) [PMID 34079125]; MAP1B (BioGRID) [PMID 35777956]; MAP2K7 (IntAct/BioGRID) [PMID 32707033]; MAPT (IntAct) [PMID 26402096, 35063084]; MARCKS (BioGRID) [PMID 34079125]; MCM2 (BioGRID) [PMID 25963833].
CNP interacts with MCUB (BioGRID) [PMID 32877691]; MED20 (IntAct/BioGRID) [PMID 25281560]; MED23 (IntAct/BioGRID) [PMID 25281560]; MKX (IntAct/BioGRID) [PMID 30833792]; MMS19 (BioGRID) [PMID 22678362]; MRM2 (BioGRID) [PMID 33961781]; MTIF2 (BioGRID) [PMID 32877691]; MTNR1A (IntAct/BioGRID/HPRD) [PMID 17215244, 26514267]; MYC (BioGRID) [PMID 29467282, 35013218]; MYCN (BioGRID) [PMID 35013218]; NAPA (IntAct) [PMID 28877994]; NAPG (IntAct) [PMID 28877994]; NFATC2 (BioGRID) [PMID 27637333]; NMI (BioGRID) [PMID 26186194, 33961781]; NRAS (IntAct/BioGRID) [PMID 30194290]; NTRK1 (IntAct/BioGRID) [PMID 25921289, 35384245]; NUBP2 (BioGRID) [PMID 33961781]; NUPR1 (BioGRID) [PMID 32780723]; OAS3 (IntAct/BioGRID) [PMID 30833792]; PCK1 (BioGRID) [PMID 33961781]; PEX14 (IntAct/BioGRID) [PMID 21525035]; PHB1 (BioGRID) [PMID 27025967]; PHGDH (IntAct) [PMID 28877994]; PKN3 (IntAct/BioGRID) [PMID 32707033]; PLEKHA4 (BioGRID) [PMID 31091453].
CNP interacts with PLEKHA7 (IntAct) [PMID 28877994]; PMAIP1 (BioGRID) [PMID 32913203]; PPP1CA (IntAct/BioGRID) [PMID 22321011]; PPP1R15A (IntAct) [PMID 29109149]; PRKCB (IntAct/BioGRID) [PMID 31980649]; PRKCD (HPRD) [PMID 10646504]; PRKN (BioGRID) [PMID 35256949, 35509820]; PRMT1 (BioGRID) [PMID 34728620]; PRNP (IntAct/BioGRID) [PMID 18482256]; PSKH2 (IntAct/BioGRID) [PMID 32707033]; PTPN11 (IntAct) [PMID 35384245]; RAB11A (BioGRID) [PMID 34079125]; RAB29 (BioGRID) [PMID 35271311]; RAB2A (BioGRID) [PMID 34079125]; RAB35 (BioGRID) [PMID 34079125]; RAB9A (BioGRID) [PMID 34079125]; RAC1 (BioGRID) [PMID 31871319]; RAF1 (BioGRID) [PMID 36244648]; RC3H1 (BioGRID) [PMID 30209976]; RHOA (BioGRID) [PMID 31871319]; RHOB (BioGRID) [PMID 31871319, 34079125]; RHOC (BioGRID) [PMID 31871319]; RHOH (BioGRID) [PMID 31871319]; RHOJ (BioGRID) [PMID 31871319]; RHOQ (BioGRID) [PMID 31871319].
CNP interacts with RHOU (BioGRID) [PMID 31871319]; RIPK4 (IntAct/BioGRID) [PMID 26972000]; RMC1 (IntAct/BioGRID) [PMID 33144569]; RND1 (BioGRID) [PMID 31871319]; RND3 (BioGRID) [PMID 31871319]; ROR1 (IntAct/BioGRID) [PMID 35384245]; RPN1 (IntAct) [PMID 28877994]; RPRD1B (IntAct) [PMID 28877994]; RPS6KL1 (IntAct/BioGRID) [PMID 32707033]; RPSA (IntAct) [PMID 28877994]; RRBP1 (IntAct) [PMID 28877994]; RSPRY1 (IntAct) [PMID 28877994]; RUFY1 (BioGRID) [PMID 36282215]; SAFB (IntAct) [PMID 28877994]; SCARB2 (IntAct/BioGRID) [PMID 30833792]; SDC4 (IntAct) [PMID 28877994]; SEC13 (IntAct) [PMID 28877994]; SEC23A (IntAct) [PMID 28877994]; SEC23B (IntAct) [PMID 28877994]; SEC24C (IntAct) [PMID 28877994]; SEH1L (IntAct) [PMID 28877994]; SEMA7A (IntAct) [PMID 28877994]; SEPHS1 (IntAct) [PMID 28877994]; SEPTIN2 (IntAct) [PMID 28877994]; SEPTIN7 (IntAct) [PMID 28877994].
CNP interacts with SERPINH1 (IntAct) [PMID 28877994]; SET (IntAct) [PMID 28877994]; SETD1A (IntAct) [PMID 28877994]; SF1 (IntAct) [PMID 28877994]; SFPQ (IntAct) [PMID 28877994]; SGF29 (IntAct) [PMID 28877994]; SGTA (IntAct) [PMID 28877994]; SH3GL1 (IntAct) [PMID 28877994]; SH3KBP1 (IntAct) [PMID 28877994]; SHKBP1 (IntAct) [PMID 28877994]; SIPA1L3 (IntAct) [PMID 28877994]; SIRT3 (IntAct/BioGRID) [PMID 26186194, 28514442, 33961781]; SIRT4 (IntAct) [PMID 25525879]; SLBP (IntAct) [PMID 28877994]; SMARCB1 (IntAct/BioGRID) [PMID 30108113, 34591612]; SMN1 (IntAct) [PMID 28877994]; SMN2 (IntAct) [PMID 28877994]; SMTN (IntAct) [PMID 28877994]; SNCA (BioGRID) [PMID 36634849]; SNRNP70 (IntAct) [PMID 28877994]; SNW1 (IntAct) [PMID 28877994]; SNX27 (BioGRID) [PMID 34315543]; SNX9 (IntAct) [PMID 28877994]; SORBS1 (IntAct) [PMID 28877994]; SORBS2 (IntAct) [PMID 28877994].
CNP interacts with SOX2 (IntAct/BioGRID) [PMID 23667531]; SPDYE4 (IntAct) [PMID 35016035]; SPINT1 (IntAct) [PMID 28877994]; SPRTN (BioGRID) [PMID 33567341]; SPTAN1 (IntAct) [PMID 28877994]; SPTBN1 (IntAct) [PMID 28877994]; SQSTM1 (IntAct/BioGRID) [PMID 28877994, 30581152]; SRC (IntAct) [PMID 28877994]; SRRM2 (IntAct) [PMID 28877994]; SRRT (IntAct) [PMID 28877994]; SSR1 (IntAct) [PMID 28877994]; STAU1 (BioGRID) [PMID 36232890]; STIP1 (BioGRID) [PMID 33239621]; STK32C (IntAct/BioGRID) [PMID 32707033]; STK33 (IntAct/BioGRID) [PMID 32707033]; STOML2 (IntAct) [PMID 28877994]; STON2 (IntAct) [PMID 28877994]; STX7 (BioGRID) [PMID 34079125]; TARDBP (BioGRID) [PMID 29715546]; TFCP2 (BioGRID) [PMID 33961781]; TGOLN2 (IntAct/BioGRID) [PMID 29568061]; TMEM192 (BioGRID) [PMID 33545068]; TMEM25 (BioGRID) [PMID 33961781]; TRAF6 (IntAct) [PMID 17353931]; TRIM31 (BioGRID) [PMID 34650049].
CNP interacts with TRIM67 (BioGRID) [PMID 36215168]; TUBA1A (IntAct/BioGRID/HPRD) [PMID 11842207, 29568061]; TUBB (BioGRID) [PMID 33961781]; TUBB2A (BioGRID) [PMID 33961781]; UBB (BioGRID) [PMID 33961781]; UBE2A (BioGRID) [PMID 28031328]; UFL1 (BioGRID) [PMID 32807901]; VIRMA (BioGRID) [PMID 29507755]; WDR5 (BioGRID) [PMID 33022573]; WWOX (BioGRID) [PMID 30619736]; ZDHHC17 (IntAct/BioGRID) [PMID 24705354]; ZDHHC5 (IntAct) [PMID 31402609]; ZFP69B (BioGRID) [PMID 33961781]; ZRANB1 (BioGRID) [PMID 35944360].